Klf16 (Kruppel-like transcription factor 16)
Mus musculus, TFLink, small- and large-scale evidence

Targets (3):
Drd1, Drd2, Klf16
